Organism: Xenopus tropicalis
Source: Gene Ontology annotations
Aspect: molecular function
Evidence codes: IBA biological aspect of ancestor; IEA electronic annotation

Genes annotated directly (1):
- esd (esterase D): enables, IEA; IBA

GO term: S-formylglutathione hydrolase activity
Catalysis of the reaction: S-formylglutathione + H2O = formate + glutathione + H+.
Identifier: GO:0018738
Parent terms: is a thiolester hydrolase activity
